Organism: Xenopus tropicalis
Source: Gene Ontology annotations
Aspect: biological process
Evidence codes: IBA biological aspect of ancestor

Genes annotated directly (1):
- begain (brain enriched guanylate kinase associated): involved in, IBA

GO term: evoked excitatory postsynaptic potential
A process that leads to a temporary increase in postsynaptic potential due to the flow of positively charged ions into the postsynaptic cell induced by the evoked release of many vesicles of excitatory neurotransmitter at the synapse.
Identifier: GO:0098817
Parent terms: is a excitatory postsynaptic potential
